# CAGUAAC

Organism: Mus musculus
Source: miEAA, miRBase Seed family mature

microRNAs (1):
mmu-miR-802-5p
